Organism: Homo sapiens
Source: Harmonizome dataset Roadmap Epigenomics Histone Modification Site Profiles
Set type: histone modification site profile
Association: gene-histone modification site profile associations by modification of histone near gene in cell or tissue
Measurement: histone DNA-binding by ChIP-seq

Genes (61):
LOC100631378 MIR4500 LOC100505718 MYO1H NOS3 MIR3689D2 KRTAP4-6 PCDHB1 SLC25A51P1 CHFR PCDH8 XKR3 AGGF1 CDC27 OR9G9 DCAF12L1 OR9G1 MSL3B MIR622 PCDHB9 ZNF90 MIR3689B ZNF501 OR4C16 PRDM9
MIR4508 LINGO2 H3C6 SNX16 KIF2B SBF1P1 OR10H3 MIR526A1 OR10H4 PENK ROCK1P1 SKP1P2 PCDHGA1 MIR518F CDH9 DIO2 ZNF486 OR4K17 DPRX ZFP14 BAAT SNORA70G FLJ36000 LOC285593 DDI1
RPA2 MIR517C MIR3689D1 MIR379 SULT1C3 PRSS38 ACOT12 XCR1 PCDH17 C10orf88 FSCB

Set: H3K9me3_Duodenum Mucosa
